Transcription factor: Myod1 (myogenic differentiation 1) (part 7 of 7)
Species: Mus musculus
Database: UniBind robust binding sites
Method: ChIP-seq peaks with a well-placed motif match, within 1000 bases of a transcription start site; from most of the collection's experiments

Genes with a site, most supported first, continued:
ENSMUSG00000084837, ENSMUSG00000081450, Zfp133-ps, Smim26, Naa20, Insm1, ENSMUSG00000086509, Nkx2-2, 9030622O22Rik, Thbd, Gm14120, Nxt1, Cstdc2, 3300002I08Rik, Acss1, E130215H24Rik, Vsx1, Entpd6, Abhd12, Nsfl1c, 4930556L07Rik, Rspo4os, Csnk2a1, Mcts2, Bcl2l1,
Asxl1, 2500004C02Rik, ENSMUSG00000082283, Cdk5rap1, Raly, a, Dynlrb1, Pigu, Mir695, Gm14257, Mir499, Procr, Mmp24, Spag4, Gm14225, ENSMUSG00000055494, ENSMUSG00000074629, Ndrg3, Mtcl2, Samhd1, Rpn2, Mroh8, Lbp, ENSMUSG00000104628, Plcg1,
ENSMUSG00000081854, Emilin3, Gm14255, Srsf6, L3mbtl1, Ift52, Gtsf1l, Tox2, Kcnk15, Semg1, Svs6, Wfdc2, Dnttip1, Wfdc3, ENSMUSG00000088226, Pltp, Cdh22, Gm25569, Eya2, ENSMUSG00000085274, Gm11465, Stau1, Ddx27, Gm11472, Spata2,
ENSMUSG00000087648, Adnp, Gm14237, Kcng1, Gm14261, Bcas1os2, Dok5, Mims2, Cass4, ENSMUSG00000087442, Atp5f1e, Edn3, Gm14305, Zfp970, Gm14326, Zfp931, Phactr3, Gm14299, Adrm1, Mir7005, Lama5, Eef1a2, Srms, Gmeb2, Zgpat,
Arfrp1, Lime1, Abhd16b, Uckl1os, Uckl1, Prpf6, Tcea2, Rgs19, Myt1, Pcmtd2, Polr3k, ENSMUSG00000104233, 2700069I18Rik, Pex2, Gm18822, C230057A21Rik, Zfp704, Impa1, Ralyl, ENSMUSG00000102215, Rbis, BC002189, Hltf, Gm38324, ENSMUSG00000088115,
Gm37136, Tnfsf10, Fndc3b, Rpl22l1, ENSMUSG00000103827, ENSMUSG00000085702, ENSMUSG00000065361, ENSMUSG00000102505, Gpr160, Kcnmb2, Actl6a, Ndufb5, Mrpl47, Ttc14, ENSMUSG00000077559, ENSMUSG00000098795, ENSMUSG00000105222, Dcun1d1, ENSMUSG00000085655, Zfp267, Smim43, Fgf2, Gm5148, Gm7815, D3Ertd751e,
Sclt1, Gm37365, Pcdh10, 2610316D01Rik, Pabpc4l, Mir6379, Gm31415, Gm29741, Ndufc1, Rab33b, Gm38160, Gm38200, Gm38000, Gm2447, Gm8109, Trpc4, Supt20, Sertm1, Spart, Gm25132, Gm42608, Gm43548, Mab21l1, ENSMUSG00000083538, Ankub1,
ENSMUSG00000104586, Med12l, Gm43570, P2ry12, Gm43589, Sucnr1, Gm37589, Gm36985, ENSMUSG00000102564, ENSMUSG00000104489, Dhx36, Gpr149, Miso1, Gmps, Mlf1, Gm17402, Gfm1, Lxn, Rarres1, Mfsd1, ENSMUSG00000090941, Gm8565, Gm17895, Serpini1, Pdcd10,
Gm37193, Gm18428, Gm24150, Gm3513, Ppid, ENSMUSG00000103181, Gm42476, Map9, Plrg1, Mnd1, Rps3a1, Gm37933, Cd1d1, Ntrk1, Insrr, Gpatch4, Naxe, Cct3, Tsacc, Glmp, Bglap3, Bglap2, ENSMUSG00000078691, Slc25a44, Ssr2,
ENSMUSG00000105288, Gm25820, ENSMUSG00000095712, Dpm3, ENSMUSG00000086389, Dcst1, Flad1, Pygo2, Pmvk, Kcnn3, Gm23723, Gm43712, Crtc2, Ilf2, ENSMUSG00000105819, Pglyrp4, Gm9023, Kprp, Gm29950, C2cd4d, Celf3, ENSMUSG00000105522, Gm10972, Zfp687, Pip5k1a,
Tnfaip8l2, Setdb1, Gm37500, Mcl1, Gm26361, ENSMUSG00000106640, Platr30, ENSMUSG00000097299, ENSMUSG00000097539, ENSMUSG00000097041, Rnf115, Polr3c, 4930442L01Rik, ENSMUSG00000105385, Fmo5, Mir7225, ENSMUSG00000105245, Hmgcs2, Gm43120, Man1a2, Ptgfrn, Gm42937, Slc22a15, Gm42677, Gm42682,
Sycp1, Csde1, Hipk1, Dclre1b, Ap4b1, Gm43064, Gm23077, ENSMUSG00000106453, Slc16a1, Gm43581, ENSMUSG00000106105, ENSMUSG00000105355, Kcnd3, Kcnd3os, Ddx20, Rap1a, Or11i1, ENSMUSG00000105944, Eps8l3, ENSMUSG00000089664, Gstm2, Gnai3, Psma5, ENSMUSG00000085102, Sars1,
ENSMUSG00000088185, Gm43435, Taf13, Gpsm2, Prpf38b, Henmt1, ENSMUSG00000051638, Sass6, Trmt13, Slc35a3, Palmd, 4930455H04Rik, ENSMUSG00000104678, Gm42928, F3, Abcd3, Gm9361, Fnbp1l, Gm43744, Snora24, ENSMUSG00000104960, Larp7, Zgrf1, Tifa, Gm42629,
Egf, Casp6, Gm43211, Gm43522, Hadh, ENSMUSG00000106268, Aimp1, Tbck, Gm23196, Ppa2, Gm43254, Mir1895, ENSMUSG00000097911, Gm43402, Ddit4l, Gm16559, ENSMUSG00000105396, Tspan5, Gm32693, Unc5c, ENSMUSG00000089737, Gbp5, Gbp7, Gm42704, ENSMUSG00000064960,
Bcl10, ENSMUSG00000105146, Dnai3, Mcoln3, Gm43334, Spata1, Gng5, Rpf1, ENSMUSG00000084343, AI115009, Pigk, St6galnac5, Msh4, Lrriq3, Fpgt, Zranb2, ENSMUSG00000105834, 1810013D15Rik, Cth, Tmem68, Tgs1, Sdr16c6, Gm24337, Gm11803, Gm37386,
ENSMUSG00000092724, ENSMUSG00000106355, Esrp1, Virma, Gem, Prdm13, Ccnc, Tstd3, Usp45, Gm11892, Ndufaf4, ENSMUSG00000046219, Gm11906, Gm11916, Map3k7, Gm11929, Mdn1, Lyrm2, ENSMUSG00000094344, Btf3-ps8, Pnrc1, ENSMUSG00000089414, Akirin2, Slc35a1, Smim8,
Tzmp1, Topors, Aptx, Smu1, B4galt1, ENSMUSG00000081309, Bag1, Chmp5, Gm12402, Kif24, Nudt2, Enho, Gm12406, Arid3c, Sigmar1, ENSMUSG00000096974, Cd72, Rnf38, Grhpr, ENSMUSG00000088892, Gm12408, Aldh1b1, Stra6l, Msantd3, Pgap4,
Smc2, Smc2os, Nipsnap3b, Fsd1l, Fktn, Rps15a-ps8, ENSMUSG00000087077, Gm12477, Zfp462, ENSMUSG00000085020, Epb41l4b, 1700042G15Rik, Svep1, Lpar1, Susd1, Ptbp3, ENSMUSG00000046145, E130308A19Rik, ENSMUSG00000073843, Bspry, Pole3, 4933430I17Rik, Orm1, Orm3, Tmem268,
Trim32, 2310002L09Rik, Tyrp1, Gm12914, Gm12420, Haus6, ENSMUSG00000087659, Cdkn2a, Gm12649, ENSMUSG00000095856, ENSMUSG00000085931, Ift74, Fggy, Cyp2j6, ENSMUSG00000048747, Nfia, Kank4, Dock7, Gm12681, Gm12684, Foxd3, Itgb3bp, Cachd1, Raver2, Pde4b,
Gm12710, Dnai4, Plpp3, Usp24, Cimap2, Cyb5rl, Mrpl37, Gm12850, Gm12899, Lrp8, Lrp8os3, Rab3b, Nrdc, Gm28864, Pdzk1ip1, Cyp4x1, Cyp4x1os, Efcab14, Kncn, Tspan1, ENSMUSG00000028698, Ccdc17, Gm12994, ENSMUSG00000088845, Ptch2,
ENSMUSG00000070834, Kif2c, 9530034E10Rik, St3gal3, Cdc20, Ebna1bp2, Cfap57, Or10ak14, ENSMUSG00000081474, Or10ak9, Or10ak8, Gm12864, Mir1957a, ENSMUSG00000086683, Gm12868, Tmem269, Ybx1, Gm37817, Ccdc30, Ppcs, Zmynd12, Gm12955, Gm12957, ENSMUSG00000094494, Guca2a,
Guca2b, Foxo6os, Bmp8b, Pabpc4, Gm55994, ENSMUSG00000081528, Maneal, Cdca8, Airim, Gnl2, Meaf6, Gm12932, Grik3, Gm25323, Trappc3, Tekt2, 5730409E04Rik, Psmb2, Sfpq, Zmym1, Ak2, Rbbp4, Zbtb8os, Kpna6, Col16a1,
ENSMUSG00000085517, Ldc1, Pum1, Mecr, Gm37711, Gmeb1, Taf12, Trnau1ap, Snora73a, Snhg3, Dnajc8, ENSMUSG00000081647, Gpr3, Tmem222, Slc9a1, Mir5122, Gpn2, Cep85, Mir6403, Maco1, Tmem50a, Syf2, Stpg1, Nipal3, ENSMUSG00000080474,
Gale, Pithd1, Gm13008, Hnrnpr, Htr1d, Lactbl1, Zbtb40, 1700037C06Rik, Gm13001, Hspg2, Usp48, Hp1bp3, Kif17, Ddost, AB041806, Fam43b, Tmco4, Akr7a5, Slc66a1, Mir7020, ENSMUSG00000093071, Crocc, Necap2, ENSMUSG00000093180, Spen,
Ddi2, Casp9, Gm13062, ENSMUSG00000028590, Dhrs3, Gm13245, Zfp981, ENSMUSG00000082779, ENSMUSG00000094849, Zfp988, Zfp982, Gm15951, Zfp985, Miip, Fv1, Mfn2, Fbxo44, Fbxo2, Pex14, Cenps, Kif1b, Rbp7, Lzic, Nmnat1, Pik3cd,
Eno1, Rere, Gm13091, Errfi1, 1700045H11Rik, Park7, Per3, Vamp3, Dnajc11, Hes2, Gpr153, Hes3, Rpl22, Chd5, Kcnab2, Nphp4, BC039966, A430005L14Rik, Trp73os, Trp73, Arhgef16, ENSMUSG00000084987, Ttc34, Mmel1, Tnfrsf14,
Faap20, Prkcz, Cfap74, Tmem52, ENSMUSG00000082429, Cdk11b, Gm16023, Mrpl20, Aurkaip1, Mxra8, Mxra8os, Sdf4, Gm37090, Perm1, Noc2l, Samd11, ENSMUSG00000111895, ENSMUSG00000091483, 1700109H08Rik, ENSMUSG00000104950, Gatad1, Fzd1, Gm43623, Cldn12, Gtpbp10,
Cfap69, Steap2, Steap1, Tmem243, ENSMUSG00000096936, Gm43032, Fgl2, Slc26a5, Gm16112, Reln, ENSMUSG00000105987, Gm43054, Tomm7, Snhg26, Fastk, Gm26648, ENSMUSG00000089475, 2900005J15Rik, ENSMUSG00000090671, Il6, Gm42765, Mapre3, ENSMUSG00000106229, Cgref1, Preb,
Fndc4, Gckr, Gpn1, ENSMUSG00000107142, Slc4a1ap, Supt7l, Fosl2, Ppp1cb, Gm43312, Gm43313, Gm43852, ENSMUSG00000106654, Depdc5, Spon2, Uvssa, Tmem129, Tacc3, Nicol1, Gm42848, Rnf4, Gm42867, Htt, Acox3, Gm15650, Sh3tc1,
Ppp2r2cos, Tmem128, ENSMUSG00000079528, Gm40293, Nkx3-2, Gm16015, Gm43184, Gm43183, Prom1, ENSMUSG00000072962, Lap3, Med28, Fam184b, 9630001P10Rik, Gm43427, Slit2, Gm43831, Lgi2, Zcchc4, 4932441J04Rik, Pgcka1, Gm15823, ENSMUSG00000083100, Lias, Rpl9,
Ugdh, Ube2k, Gm42645, Rbm47, 1700126H18Rik, Gm43795, Gm42466, Gnpda2, Gabrg1, Gabra2, Commd8, 1700071G01Rik, Snora26, Dancr, Gm43416, Rasl11b, Gm43167, Fip1l1, Gm6116, Pdgfra, Gm42803, Kit, Gm43658, Exoc1, Srp72,
Hopx, ENSMUSG00000087541, Rest, ENSMUSG00000044058, Cenpc1, Gm16579, Gm43055, Ythdc1, Gm11116, Utp3, Dck, Npffr2, Rassf6, Cxcl2, Gm43599, Sdad1, Fam47e, Gm43172, 2010109A12Rik, Ccni, Cnot6l, Fras1, ENSMUSG00000104955, Gm24623, Paqr3,
Hnrnpd, Enoph1, ENSMUSG00000098355, 5430416N02Rik, ENSMUSG00000098711, ENSMUSG00000098793, Gm42690, Lin54, ENSMUSG00000088742, Cops4, ENSMUSG00000087786, Hpse, Gpat3, ENSMUSG00000087611, ENSMUSG00000105097, 9430085M18Rik, Cds1, ENSMUSG00000092354, Gm17978, Ptpn13, Slc10a6, Gm25721, Sparcl1, ENSMUSG00000099061, Gm29464,
Gm43422, Rpl5, Mtf2, ENSMUSG00000072769, Tmem271rt, Pde6b, Zfp1007, Gm15446, Golga3, ENSMUSG00000086247, P2rx2, Ddx51, Noc4l, ENSMUSG00000096238, Pus1, Ulk1, Chek2, Hscb, Gm15988, Pitpnb, ENSMUSG00000099219, Gm27680, Mn1, C130026L21Rik, Gm26953,
ENSMUSG00000098599, ENSMUSG00000099235, Tpst2, Tfip11, ENSMUSG00000104576, Gm43353, Mir7229, Cmklr1, ENSMUSG00000104972, Gm17122, Gm43336, Svop, Mir7028, Git2, Oasl2, Unc119b, Coq5, Srsf9, ENSMUSG00000094377, ENSMUSG00000096243, Mir7029, Mir7030, Prkab1, Gm13839, Hspb8,
Gm42854, Gm43637, Pebp1, Fbxw8, Spring1, Rnft2, Med13l, Gm43785, Gm43052, Gm43782, Rbm19, Sds, Slc8b1, Ddx54, Rita1, Cfap73, Oas2, Oas1d, Ptpn11, Ccdc63, Ppp1cc, Hvcn1, Fam216a, Gpn3, Anapc7,
Ift81, P2rx7, Rnf34, Gm43413, Gm43409, Gm15751, Mir7647, Gm49027, Zcchc8, Ccdc62, Pitpnm2os1, ENSMUSG00000087784, Rilpl2, Ddx55, Gtf2h3, Eif2b1, Gm42839, Ubc, Gm10382, Aacs, Slc15a4, Tmem132d, Nipsnap2, ENSMUSG00000086916, Psph,
Cct6a, Sumf2, Crcp, Tpst1, Gm43166, Gm43187, Gm43186, Gm42882, Gm42885, Clip2, Rfc2, ENSMUSG00000072573, Trim50, Rhbdd2, ENSMUSG00000085026, Ssc4d, Lrwd1, Alkbh4, ENSMUSG00000086220, Mir721, Cux1, Mir702, Slc12a9, Mir6418, Epo,
ENSMUSG00000029720, Nyap1, Mepce, Zcwpw1, Cyp3a13, Zfp113, Zfp157, Cox19, Zfand2a, Gm42423, Elfn1, Chst12, ENSMUSG00000105633, ENSMUSG00000105845, Fbxl18, Fscn1, ENSMUSG00000090981, Zfp12, Zdhhc4, ENSMUSG00000089889, Kdelr2, Gm20635, Rac1, Usp42, ENSMUSG00000097287,
Eif2ak1, ENSMUSG00000091351, Bhlha15, Bri3, Trrap, Gm23995, Arpc1b, Ptcd1, Cpsf4, Atp5mf, Zkscan14, Gm43625, Rpl21, Gm25091, Gm23202, Rasl11a, Gtf3a, Flt3, Gm26597, Pomp, 2210417A02Rik, Gm50627, Gm42788, Uspl1, Mm2pr,
Alox5ap, Gm43151, ENSMUSG00000107262, Gm26013, Vmn2r18, Gm37883, Dync1i1, Sem1, Mios, Phf14, Gm5300, Foxp2, ENSMUSG00000093317, Tes, Gm15473, Cav1, Wnt2, Cttnbp2, Aass, Fezf1, Slc13a1, Iqub, Ndufa5, Gpr37, Pot1a,
Lrrc4, Calu, Irf5, Tnpo3, Smkr-ps, Nrf1, Mir182, Mir96, Mir183, Zc3hc1, 1700012C14Rik, Tmem209, Ssmem1, Mir29b-1, Mir29a, Gm27019, ENSMUSG00000104030, Stra8, Nup205, Stmp1, ENSMUSG00000095986, Mir7670, Fmc1, Mkrn1, Gm10244,
Mrps33, Trbv10, Trbv12-2, Trbv14, Try5, Trbj2-1, Trbd2, Gm17472, Or2a57, Gm15550, Cntnap2, Gm25283, Rny1, Krabd3, Gm16630, Sspo, Rarres2, Zfp775, Gpnmb, Tra2a, ENSMUSG00000107916, Gm5305, ENSMUSG00000108071, Gm26289, C530044C16Rik,
Gm32479, Hnrnpa2b1, ENSMUSG00000108145, ENSMUSG00000085696, 5730596B20Rik, Gm29430, Hoxa5, Mir196b, Hoxa13, ENSMUSG00000098484, Gm24355, ENSMUSG00000081872, Ggct, Kbtbd2, ENSMUSG00000108080, Pyurf, Vopp1, Tigd2, Gm44075, ENSMUSG00000107968, ENSMUSG00000082115, Prdm5, ENSMUSG00000085689, Igkv1-133, Igkv9-129,
Igkv11-118, Igkv15-101, Eif2ak3, Thnsl2, Gm44427, Gm44175, Kdm3a, Reep1, Gm44770, ENSMUSG00000108371, Mat2a, Particl, Tcf7l1, ENSMUSG00000107610, Kcmf1, Gm24533, ENSMUSG00000107440, Lrrtm4, Gm44202, Gm43981, Gm43985, Mrpl53, ENSMUSG00000087578, Gm44287, Mthfd2,
Bola3, Dguok, Tex261, Gm44012, Exoc6b, Gm43957, Gm44285, Emx1, Noto, Smyd5, Fbxo41, Gm44023, Figla, Timcc, Tia1, Pcbp1, Gmcl1, Gm44036, Antxr1, Gm44414, ENSMUSG00000108118, Cfap92, Efcc1, Gm44210, Gm5577,
Eefsec, ENSMUSG00000107561, Gm44170, Mgll, ENSMUSG00000097730, Gm43937, Tpra1, Aldh1l1, Xpc, Lsm3, Grip2, ENSMUSG00000087317, Trh, Lrig1, 4930511E03Rik, Gm5881, Uba3, Gm23703, ENSMUSG00000087946, Gm43067, Gm23234, Gm44116, Gxylt2, ENSMUSG00000107989, Gm43953,
Gm43947, Gm43946, Chl1, Cntn6, Cntn4, Bhlhe40, 0610040F04Rik, Gm4605, Oxtr, Rad18, Srgap3, Gm44081, Mtmr14, Cpne9, Ogg1, Gm15492, Camk1, Ttll3, Gm44280, Rpusd3, Emc3, Fancd2, Fancd2os, Brk1, Vhl,
Gm26982, ENSMUSG00000107704, Mkrn2os, Mkrn2, Or6d14, Ankrd26, B4galnt3, Il17ra, Hdhd5, Slc6a12, Mug3-ps, 1700063H04Rik, Rimklb, Apobec1, Gm5112, C1rl, Grcc10, Rnu7, Eno2, Gpr162, ENSMUSG00000055818, Cops7a, Pianp, Ing4, Gm44597,
Tapbpl, Cd27, Scnn1a, Ndufa9, Gm18995, Gm44056, ENSMUSG00000056771, Fkbp4, Gm10069, ENSMUSG00000107946, Tmem52b, Styk1, Ybx3, Gm44247, Etv6, Mansc1, Borcs5, Cdkn1b, Gm34391, Ube2q2l, H4c16, Gm43969, BC049715, Smco3, ENSMUSG00000107734,
Ptpro, Strap, Pik3c2g, ENSMUSG00000080921, Ldhb, Kcnj8, Etnk1, ENSMUSG00000088867, Etfrf1, Dnai7, ENSMUSG00000087204, Itpr2, Fgfr1op2, Ints13, Ppfibp1, Gm25539, Gm15779, Dennd5b, ENSMUSG00000081126, Gm20553, Prkcg, ENSMUSG00000107985, Tfpt, Prpf31, Il11,
Ube2s, Isoc2b, Nat14, Zfp784, Zfp580, ENSMUSG00000109549, Zfp787, Gm45841, Gm36371, Gm45148, ENSMUSG00000109080, Zfp582, Zfp28, Or2bd2, Zfp954, Gm44697, Zfp418, ENSMUSG00000098900, ENSMUSG00000110105, Zfp606, 2900092C05Rik, Zfp128, Rps5, Gm26325, Zfp324,
Zbtb45, Vmn1r85, Gm4270, Lig1, Zswim9, Nlrp5-ps, Selenow, Kptn, Meis3, Gm45409, Inafm1, Sae1, Gm45508, Gm44589, Strn4, Fkrp, Prkd2, Gm44563, Psg17, Nova2, Nanos2, Gm45058, Sympk, Foxa3, Opa3,
Fosb, Gm44698, ENSMUSG00000108854, Ppp1r13l, Mir343, Trappc6a, Bloc1s3, Ppp1r37, Gemin7, Clasrp, Relb, Lncob1, Ceacam20, Nlrp5, Zfp180, Zfp112, Zfp235, Zfp109, Lypd5, Cadm4, Lypd11, Arhgef1, Zfp574, Zfp526, Gsk3a,
Bckdha, Exosc5, B9d2, Hnrnpul1, Gm44640, Rab4b, Gm52980, Zfp59, Zfp850, Fcgbp, Eid2b, Rps16, ENSMUSG00000077711, Paf1, Med29, Gmfg, Samd4b, Lrfn1, Gm6518, Nccrp1, Mrps12, Sars2, Ccer2, Sirt2, Nfkbib,
Capn12, Fam98c, ENSMUSG00000099098, Dpf1, Gm44954, Zfp790, Zfp940, Gm26554, Zfp146, Gm5113, ENSMUSG00000109049, Tyrobp, ENSMUSG00000109102, Lin37, Psenen, U2af1l4, Gm49396, Igflr1, Etv2, Dmkn, Gm12783, Gm12778, Gm12758, ENSMUSG00000086526, Gm12774,
Gm12756, Pepd, Cep89, Faap24, Tshz3, ENSMUSG00000093540, Uri1, Ccne1, ENSMUSG00000046372, Gm44573, Gm38199, ENSMUSG00000101153, Gm44540, Etfb, Etfbl, Cd33, Zfp719, Zfp819, Ctu1, ENSMUSG00000108783, Klk1b1, Klk1b10-ps, Klk1b26, ENSMUSG00000108339, Klk1b23-ps,
Izumo2, Pnkp, Med25, Cpt1c, Rras, Prr12, Rcn3, Gm45669, Gm45713, Kash5, Slc6a21, Ppfia3, Mtag2, Lhb, Tulp2, Gm45808, Ppp1r15a, 0610005C13Rik, Spaca4, Kcnc1, Saal1, Ldha, Prmt3, Nell1, Gm45001,
Fancf, Gm17907, Rps12l1, Herc2, Gm34121, Gm17984, Atp10a, ENSMUSG00000109222, ENSMUSG00000109533, Chrna7, Gm45054, Gm44719, Fan1, Pcsk6, Gm20684, Gm18988, Lrrk1, ENSMUSG00000108846, Lrrc28, Fam169b, ENSMUSG00000109453, Rpl17-ps10, Chd2, Fam174b, Slco3a1,
Sv2b, ENSMUSG00000069196, Gm44695, Gm45139, ENSMUSG00000052629, Aen, Fanci, Pex11a, Wdr93, Gm15544, Gm16171, Zfp592, Gm44899, Ndufs6b, Rps17, Cpeb1, ENSMUSG00000109401, Fsd2, ENSMUSG00000109194, 3110040N11Rik, Gm45845, Gm45016, Btbd1, Adamtsl3, Efl1,
Saxo2, Mex3b, ENSMUSG00000109383, Gm44724, Cfap161, ENSMUSG00000097016, Arnt2, Gm44928, Grm5, Eed, ENSMUSG00000084480, Crebzf, Gm44679, Rab30, ENSMUSG00000074024, Ddias, Mir6394, Gm15416, Alg8, Thrsp, Clns1a, Rsf1os2, Acer3, Lrrc32, Gm45132,
ENSMUSG00000109149, Wnt11, Klhl35, Tpbgl, Gm25409, Rnf169, Lipt2, Fam168a, Mir3102, Gm44545, Gm45344, Phox2a, Folr2, Trpc2, Pgap2, Nup98, Gm57190, Rrm1, Gm45399, Or55b3, Or51f1d, Trim12c, ENSMUSG00000109609, Gm45632, Trim3,
Rrp8, Ilk, Taf10, Mrpl17, Nlrp14, Or5p78, Rpl27a, Snora3, Ipo7, Swap70, Gm9132, Adm, B430319F04Rik, Lyve1, Ctr9, Zbed5-ps, Dkk3, Rassf10, Bmal1, Gm15994, Spon1, Cyp2r1, Insc, ENSMUSG00000087621, Rps13,
Arl6ip1, Gm25683, Smg1, 4930583K01Rik, Itpripl2, Coq7, Tmc5, Zp2, Gm45112, ENSMUSG00000053358, Gm45137, Ndufab1, Cacng3, Rbbp6, ENSMUSG00000108452, Tnrc6a, Lcmt1, Katnip, Gtf3c1, Gsg1l, Nfatc2ip, Gm45141, Atp2a1, Gm24596, Cln3,
Sgf29, 2510046G10Rik, Sult1a1, Bola2, Slx1b, Coro1a, Ppp4c, Ino80e, Hirip3, Gm23445, Gm44735, Mvp, Kif22, Spn, Zfp771, Dctpp1, Zfp768, Zfp747, Zfp747l1, Zfp764l1, Zfp689, B130055M24Rik, Gm45110, Orai3, Fus,
Gm44850, Gm45121, ENSMUSG00000108540, Gm4259, ENSMUSG00000108713, ENSMUSG00000108580, Fgfr2, Gm44647, Bub3, ENSMUSG00000109137, Lhpp, Gm45501, Eef1akmt2, Zranb1, Dock1, ENSMUSG00000073803, Ebf3, Ppp2r2d, Mapk1ip1, Gm45668, Dpysl4, Kndc1, Tubgcp2, Echs1, Paox,
Sprn, Or6b13, Scart1, Or13a18, Ptdss2, Rplp2, Mir7063, Tollip, Dusp8, ENSMUSG00000109958, ENSMUSG00000066101, Gm49369, Igf2, Igf2os, Tssc4, Tnfrsf22, Shank2, Gm44999, Cttn, Gm14376, Ano1, Fgf4, Ccnd1, Arhgef18, Saxo5,
Trappc5, Gm45231, Clec4g, Lrrc8e, Timm44, Gpi-ps, Gm24288, Gm45074, Gm44797, Myo16, ENSMUSG00000109258, B930025P03Rik, 3930402G23Rik, Gm44956, Irs2, ENSMUSG00000108847, Naxd, Cars2, Spaca7, ENSMUSG00000097421, Tubgcp3, 4931415C17Rik, Gm15350, F7, ENSMUSG00000107531,
Gas6, Rasa3, Champ1, ENSMUSG00000106670, Arhgef10, BB014433, Mcph1, Gm25763, ENSMUSG00000110530, Gm45770, Gm6483, Gm10060, Gm20786, Gm21769, 2610005L07Rik, Nek3, ENSMUSG00000097042, Polb, Gm45164, Tcim, Htra4, Gm16159, Ddhd2, Gm17484, Kcnu1,
Hgsnat, Pomk, Fnta, Zfp703, Gm45371, Plpbp, ENSMUSG00000091154, Adgra2, Adrb3, ENSMUSG00000109674, ENSMUSG00000109953, Chrna6, Gm45652, Mak16, LOC139432820, Ubxn8, Gtf2e2, ENSMUSG00000049476, Smim18, ENSMUSG00000097442, Rbpms, ENSMUSG00000109773, Gm35021, AI429214, ENSMUSG00000110236,
Tusc3, Pcm1, Frg1, 2810404M03Rik, Klkb1, Cyp4v3, Gm8575, Helt, Gm45253, Cenpu, Enpp6, E030037K01Rik, Dctd, Gm45832, ENSMUSG00000109944, Neil3, Vegfc, Wdr17, Glra3, Gm45360, Gm45358, Gm23329, Nek1, Tmem192, Gm45242,
ENSMUSG00000083905, Nat3, ENSMUSG00000110452, Gm15549, Zfp963, Gm20422, Tssk6, Ncan, Borcs8, Rfxank, Slc25a42, Crlf1, Fkbp8, Ell, Pde4c, ENSMUSG00000077563, Mir7067, Rpl18a, Use1, Gtpbp3, Ccdc194, Mvb12a, Zfp709, Zfp617, Or1ab2,
Fam32a, Calr3, 1700030K09Rik, Slc35e1, ENSMUSG00000097000, Sin3b, F2rl3, Mir28b, Hmgxb4, Arhgap10, ENSMUSG00000097882, Prmt9, Ednra, 1700092C02Rik, Zfp827, Gm27006, Gm45432, Gm45538, Scoc, ENSMUSG00000110478, Gm18001, ENSMUSG00000105569, ENSMUSG00000105878, Mir8111, Mir181c,
Mir181d, Gm26887, D8Ertd738e, Yju2b, Gm50464, Dand5, Mir7069, ENSMUSG00000003812, ENSMUSG00000092826, Rtbdn, Prdx2, Thsd8, Junb, Trir, Tnpo2, Zfp791, Gm45424, Gm45425, ENSMUSG00000109754, ENSMUSG00000106513, Gm22305, ENSMUSG00000098534, Cbln1os, Cbln1, Nkd1,
Tox3, Gm35850, Gm45464, Crnde, Gm45463, ENSMUSG00000110534, Gm30606, Amfr, Cpne2, Ccdc102a, Katnb1, Gm45854, ENSMUSG00000081436, Gins3, Ndrg4, Cnot1, 4930513N10Rik, Gm8748, Bean1, Gm45892, Tk2, Gm45711, Cmtm1, ENSMUSG00000110642, Ciao2b,
Cbfb, Matcap1, ENSMUSG00000110611, Fhod1, Slc9a5, Carmil2, Gfod2, Pskh1, Psmb10, Slc12a4, Slc7a6, Zfp90, Utp4, Chtf8, Derpc, Rpl10-ps2, Cyb5b, Psmd7, Gm38318, Gm20686, Dhx38, Pkd1l3, Atxn1l, Ap1g1, Marveld3,
Zfp612, Tle7, ENSMUSG00000090039, Il34, ENSMUSG00000085068, Ddx19a, Zfp1, Tmem231, Adamts18, Dynlrb2, Cdyl2, 1700030J22Rik, Bco1, Hsbp1, Osgin1, Rps13-ps4, Taf1c, Gm45747, Meak7, Cotl1, ENSMUSG00000080549, Gins2, ENSMUSG00000097773, Foxc2, 1700030M09Rik,
ENSMUSG00000077421, Mir7237, Zfp469, Zc3h18, Cdt1, ENSMUSG00000095762, Cdh15, Gm45894, Rpl13, ENSMUSG00000064450, ENSMUSG00000069862, Spata2l, Spire2, Mc1r, ENSMUSG00000088233, Ccsap, ENSMUSG00000089745, Capn9, 2310022B05Rik, ENSMUSG00000090118, Tsnax, Sipa1l2, Ntpcr, Kcnk1, Gm26397,
Tomm20, Nrp1, Mir1903, Zfp1006, Gm10721, Gm17535, Mir101c, Cwf19l2, Kbtbd3, Aasdhppt, Casp12, Pdgfd, Mmp8, Birc2, Gm20416, Cfap300, Cep126, ENSMUSG00000111097, Gm47326, Cep295, ENSMUSG00000111823, Naalad2, Gm23316, Zfp266, Zfp846,
Ubl5, Ppan, Mir7081, Mrpl4, Icam1, Keap1, Ap1m2, Gm39302, Ilf3, Mir7083, Swsap1, Pigyl, Gm48646, Bbs9, Gm47638, Gm47670, Vps26b, Ncapd3, Opcml, Ntm, Zbtb44, ENSMUSG00000111673, Aplp2, Gm31408, Gm47536,
Gm38346, Ets1, Gm32171, ENSMUSG00000110774, ENSMUSG00000111059, Pate1, Gm18329, Gm47963, Vsig2, Panx3, Vwa5a, ENSMUSG00000111781, Gm21915, Bsx, ENSMUSG00000086360, Tecta, Gm36855, C1qtnf5, Hinfp, Dpagt1, Vps11, Cenatac, Atp5mg, ENSMUSG00000111082, Ube4a,
Scn4b, Gm47964, 4833428L15Rik, Pcsk7, Rnf214, Mir7087, Sik3, Zpr1, Gm47161, Nxpe4, Rexo2, Tmprss5, ENSMUSG00000110916, Sdhd, Timm8b, 2310030G06Rik, Fdxacb1, Cfap68, Alg9, Ppp2r1b, Gm25558, Hoatz, Mir34c, Btg4, Arhgap20os,
ENSMUSG00000099213, Ddx10, Cul5, Gm16124, Slc35f2, Gm16380, ENSMUSG00000087801, Crabp1, Ireb2, Gm47886, Gm47887, Fbxo22, Gm47175, Prmt2ip, Ppcdc, Fam219b, ENSMUSG00000097445, Cplx3, Edc3, Stoml1, Insyn1, Adpgk, Parp6, Myo9a, Senp8,
Gm48805, Larp6, 4933433G08Rik, Glce, Mir5133, ENSMUSG00000084540, ENSMUSG00000094201, Gm22571, Gm23344, ENSMUSG00000094411, Tipin, Ints14, Igdcc4, Igdcc3, Gm19219, Pdcd7, Ubap1l, Gm17749, Ciao2a, Gm23428, Rab8b, Rps27l, ENSMUSG00000089450, 4930502A04Rik, Ice2,
Foxb1, Gm24257, Rnf111, Zfp280d, Gm27253, Gm23057, Gm36936, Pygo1, Gm44503, Dnaaf4, Pigb, Pigbos1, Rsl24d1, Gm27211, Unc13c, Myo5a, ENSMUSG00000111545, ENSMUSG00000109032, Lysmd2, Sack1b, ENSMUSG00000098888, Mlip, Lrrc1, Klhl31, Gclc,
Gm26377, Gm47498, Cox7a2, Cdc50a, 4930429F24Rik, Gm9531, Mei4, Gm37837, Gm39384, Gm2109, Bckdhb, Gm36278, Gm18766, Gm17530, A330041J22Rik, Ripply2, Cyb5r4, Gm9541, Ctsh, Tbc1d2b, Zic1, Plscr1, Plscr1l1, Gm37545, ENSMUSG00000111352,
ENSMUSG00000111019, U2surp, Gm28424, Gk5, ENSMUSG00000084701, Pxylp1, ENSMUSG00000101376, ENSMUSG00000046995, Copb2, ENSMUSG00000051074, Gm1123, Mras, Dzip1l, Gm37553, Gm5161, ENSMUSG00000057710, Gm7364, Gm29143, Gm36957, Ryk, Cdv3, Ackr4, Gm47000, Dnajc13, Gm37563,
Wdr82, Twf2, Gm33564, Iqcf6, Rad54l2, Cish, Gm17040, Gm17041, Tmem115, ENSMUSG00000102324, Mon1a, Inka1, Cdhr4, Gm38134, Mir7088, 4930447F24Rik, Nicn1, Gpx1, Usp4, Gm37475, Impdh2, Wdr6, ENSMUSG00000095798, Slc25a20, Gm23034,
Uqcrc1, Trex1, Gm7628, Gm42775, Scap, Klhl18, Gm43127, Fam240a, Rtp3, ENSMUSG00000077156, 4930545L08Rik, 2900079G21Rik, Pdcd6ip, Clasp2, Dlec1, Myd88, Xylb, Cx3cr1, Rpsa, Gm24044, Entpd3, Rpl14, Gm18101, Ctnnb1, Gm17157,
Cck, Lyzl4os, Gm47097, Vipr1, ENSMUSG00000092042, Snrk, Gm35454, Gm47130, Gm35549, ENSMUSG00000097322, Zfp660, 1110059G10Rik, Kif15, Gm47159, Limd1, Ccr1l1, 2010315B03Rik, Gm26618, Gm26401, 2010204K13Rik, Prickle3, Wdr45, Gm45208, Gripap1, Pqbp1,
Timm17b, Psmb6-ps, Suv39h1, Ebp, Srpx, Rpgr, 1810030O07Rik, AA414768, Gm9434, Maoa, Chst7, Ndufb11, Uba1, Dock11, ENSMUSG00000118439, Pgrmc1, Nkrf, ENSMUSG00000080942, Mcts1, ENSMUSG00000092878, Gm14614, Thoc2, Gm7722, Aifm1, Rab33a,
Enox2, Phf6, Rtl8a, Rtl8b, AW822252, Zfp449, Ints6l, Mmgt1, Slc9a6, Map7d3, Rbmx, Snord61, Mcf2, Atp11c, ENSMUSG00000087565, Slitrk2, Prrg3, Cnga2, Gabrq, Cetn2, Nsdhl, Dusp9, Gm14817, Pdzd4, Rpl10,
Slc10a3, Ctag2l1, Ctag2l2, Gm25520, ENSMUSG00000082244, Tab3, Nr0b1, Gm14780, ENSMUSG00000083114, ENSMUSG00000080995, Eif2s3x, Gm9009, Msn, Ar, Awat2, Zmym3, Taf1, Ogt, Pin4, Ercc6l, Rps4x, Gm14847, Cdx4, Gm14824, Fgf16,
Atrx, Magt1, Cysltr1, Chmp1b2, Tent5d, 5730416F02Rik, Armcx4, B230119M05Rik, Bhlhb9, ENSMUSG00000065719, Tceal1, Fam199x, ENSMUSG00000084086, Pwwp3b, Ripply1, ENSMUSG00000083710, ENSMUSG00000086426, Kcne5, Tmem164, Ammecr1, Capn6, ENSMUSG00000105967, Alg13, Lhfpl1, Vcf2,
Apex2, Maged2, Gm5395, Gm8475, Gpr143, Usp51, Foxr2, Nbdy, ENSMUSG00000109128, Sat1, ENSMUSG00000077743, Smpx, Gm15203, ENSMUSG00000088709, Txlng, Ctps2, ENSMUSG00000088369, Grpr, Cltrn, Gm15726, Asmt
